Impaired arachidonic acid-induced platelet aggregation
Homo sapiens, Human Phenotype Ontology gene annotations

Abnormal response to arachidonic acid as manifested by reduced or lacking aggregation of platelets upon addition of arachidonic acid.

Identifier: HP:0011870
Parent terms: is a Impaired platelet aggregation

Genes with this phenotype in their diseases (7):
- EPHB2 (EPH receptor B2): bleeding disorder, platelet-type, 22 (OMIM:618462, 2/2)
- ITGA2B (integrin subunit alpha 2b): Glanzmann thrombasthenia (ORPHA:849)
- ITGB3 (integrin subunit beta 3): bleeding disorder, platelet-type, 24 (OMIM:619271, 2/2); Glanzmann thrombasthenia (ORPHA:849)
- TBXA2R (thromboxane A2 receptor): bleeding disorder, platelet-type, 13, susceptibility to (OMIM:614009, 1/1)
- HPS6 (HPS6 biogenesis of lysosomal organelles complex 2 subunit 3): Hermansky-Pudlak syndrome 6 (OMIM:614075, 1/1)
- IKZF5 (IKAROS family zinc finger 5): thrombocytopenia 7 (OMIM:619130, 2/5)
- RUNX1 (RUNX family transcription factor 1): hereditary thrombocytopenia and hematological cancer predisposition syndrome associated with RUNX1 (OMIM:601399, 1/1)
